TBC1D27P (Homo sapiens): relations recorded in curated interaction databases

TBC1D27P interacts with CEP76 (BioGRID) [PMID 25416956].